DYNC1H1
Homo sapiens, Harmonizome dataset NURSA Protein-Protein Interactions

dynein, cytoplasmic 1, heavy chain 1. Dyneins are a group of microtubule-activated ATPases that function as molecular motors. They are divided into two subgroups of axonemal and cytoplasmic dyneins. The cytoplasmic dyneins function in intracellular motility, including retrograde axonal transport, protein sorting, organelle movement, and spindle dynamics. Molecules of conventional cytoplasmic dynein are comprised of 2 heavy chain polypeptides and a number of intermediate and light chains.This gene encodes a member of the cytoplasmic dynein heavy chain family. [provided by RefSeq, Oct 2008] (NCBI Entrez Gene Database, 1778)

Link: http://www.ncbi.nlm.nih.gov/gene/1778
Set type: interacting protein
Association: protein-protein associations by co-occurrence of proteins in complexes recovered using IP-MS
Measurement: protein complex by immuno-precipitation followed by mass spectrometry

Genes (1):
DYNC1LI1
